Disease: progressive familial intrahepatic cholestasis 5
Species: Homo sapiens
Database: Alliance of Genome Resources disease annotations
Description: A progressive familial intrahepatic cholestasis characterized by autosomal recessive inheritance of intralobular cholestasis with onset in the neonatal period that has material basis in mutation in the NR1H4 gene on chromosome 12q.
Identifier: DOID:0070225
Synonyms: NR1H4 deficiency; NR1H4-RELATED CONDITION; PFIC5
Parent terms: is a autosomal recessive disease; is a progressive familial intrahepatic cholestasis
Evidence codes: IAGP association of genotype and phenotype

Associated genes (1):
- NR1H4 (nuclear receptor subfamily 1 group H member 4): implicated, IAGP
